# RBMXL1

Organism: Homo sapiens
Source: miEAA, miRTarBase mature

microRNAs (38):
- hsa-let-7a-5p
- hsa-miR-1245a
- hsa-miR-1260b
- hsa-miR-129-5p
- hsa-miR-1290
- hsa-miR-133a-3p
- hsa-miR-133b
- hsa-miR-148a-5p
- hsa-miR-3127-3p
- hsa-miR-3167
- hsa-miR-3168
- hsa-miR-3609
- hsa-miR-3682-5p
- hsa-miR-369-3p
- hsa-miR-374a-5p
- hsa-miR-374b-5p
- hsa-miR-421
- hsa-miR-4659a-5p
- hsa-miR-4659b-5p
- hsa-miR-4716-5p
- hsa-miR-4776-3p
- hsa-miR-5002-5p
- hsa-miR-5004-3p
- hsa-miR-548ah-5p
- hsa-miR-548az-5p
- hsa-miR-548t-5p
- hsa-miR-5587-5p
- hsa-miR-5590-5p
- hsa-miR-5692b
- hsa-miR-5692c
- hsa-miR-587
- hsa-miR-6756-3p
- hsa-miR-6826-3p
- hsa-miR-6832-3p
- hsa-miR-7159-3p
- hsa-miR-7850-5p
- hsa-miR-8079
- hsa-miR-876-5p
